# Phenyl salicylate

Organism: Homo sapiens
Source: DSigDB
Evidence: PubChem bioassay activity

Targets (2):
- HSPB1 (heat shock protein family B (small) member 1): Ratio Potency (uM) 25.9954 uM
- AR (androgen receptor): Potency 3.3491 uM
